Factor: GCR1 (transcription regulator GCR1)
Organism: Saccharomyces cerevisiae
Source: ChIP-Atlas target genes
Method: ChIP-seq peaks within 1 kb of the transcription start site, averaged over public experiments; at most 1,000 genes are listed

Genes ranked by mean peak score (320):
BMH1, FBA1, CDC19, CRM1, YHR173C, ENO2, ENO1, PHM7, ADH1, YMR206W, PFK2, TDH3, GPM1, YIL055C, YIL054W, GPP1, YER138W-A, PGK1, ADP1, YDR034C-D, YBR196C-B, YBR196C-A, PGI1, YPR137C-A, YJR028W,
YAR010C, DCD1, CRP1, YOL103W-A, YGR038C-A, YNL054W-A, ECM11, YML054C-A, YPR158W-A, YOR142W-A, YDR098C-A, YBR012W-A, YLR256W-A, YNL054W-B, POR1, YOR192C-B, YDR034C-C, PDC1, TPI1, YDR261C-C, YPL257W-A, YLR157C-A, YER137C-A, YDR365W-A, YML040W,
YLR227W-A, YJR026W, YPR158C-C, MDV1, YDR261C-D, YMR247W-A, RKR1, YNL284C-B, YNL284C-A, YOR192C-C, YMR051C, YML045W-A, YGR161C-C, YER159C-A, YDR316W-A, YLR410W-B, YGR161C-D, YBR012W-B, YDR365W-B, MET17, HRI1, YGR027W-A, YLR161W, YLR159W, YLR156W,
TDH2, MET3, YMR050C, YER160C, YLR162W, RRT15, YIL060W, SNP1, YPL257W-B, YLR157C-B, YJR027W, YER138C, YPR137C-B, YOL103W-B, YML039W, YGR038C-B, YOR142W-B, NDJ1, YPR158W-B, YLR227W-B, TIF4631, YJR029W, YHR214C-C, YHR214C-B, YGR027W-B,
VPS71, YGR161W-B, YFL002W-A, YCL019W, YDR262W, YDR210W-B, HIT1, BNA1, ESF1, YML045W, YDR316W-B, YLR035C-A, YOR192C-A, YLR410W-A, YPR158C-D, YDR098C-B, GCD6, PEX27, YGR161W-A, YFL002W-B, DET1, GCR1, YCL020W, YDR261W-A, GLC7,
YDR261W-B, YAR009C, MOR1, KEI1, SDH9, YLR159C-A, YLR157C-C, YLR156C-A, YLR154C-H, MLH2, YDR170W-A, SEC7, GPD1, RHB1, MSH4, YKR041W, YCL021W-A, MSP1, YGR240C-A, PFK1, ITR2, YDR210W-A, HIM1, CTR3, YAR068W,
CPP2, YPL257W, LEU2, IMD2, YMR046C, YMR045C, YBL005W-B, YBL005W-A, MAM3, GPD2, UTP20, YGL204C, PUP2, YBR197C, CBC2, GRX3, KSS1, ASK10, MDJ1, HSP12, PRM8, ERV14, RBP95, TIM10, TPC1,
YJL052C-A, TDH1, YOR302W, CPA1, HOG1, CCW12, URA3, TIM9, YFL068W, YER190C-B, YHR218W, YHL049C, YBL111C, PMU1, PGM2, PGM1, YDL022C-A, YPR203W, YFL065C, YER189W, SNU56, AMD2, UIP3, YGR109W-B, YGR109W-A,
YML133C, YIL082W-A, CAB2, YPR202W, YFL064C, CLB6, YLL066C, YCL042W, PDI1, GLK1, YEL075C, RPS25A, YBR013C, YRF1-8, YRF1-7, YRF1-6, YRF1-5, YRF1-3, YRF1-2, YRF1-1, YJL028W, YJL027C, VPS53, RNR2, GCN4,
PUT4, ASI1, YRF1-4, OST5, MTC3, YHL050C, YLR464W, YEL076C-A, YFL067W, YEL076C, SRD1, CWH43, MCM7, HXK1, KNH1, YCR024C-B, PMP1, YGL007C-A, PMA1, STP4, SIT4, PPX1, YOR394C-A, PUT7, YLR278C,
YFL066C, GRE1, FMP40, YLR462W, YEL077C, YOR032W-A, YDR246W-A, VHS1, TRS23, HMS1, HSH49, TIR3, PDR11, PYK2, YLL067C, EXG1, ZEO1, SHR5, MDY2, YAP5, MET28, YGR067C, TDA1, HAS1, YHR219W,
GAC1, YBL112C, PLB1, ADI1, YLR154C-G, PMP3, YPR204W, ISD11, ERV15, YKL096C-B, PMA2, EGD1, CWP2, HXT1, VHR1, TYW3, RGI2, RNR4, YCT1, YFR057W, CTT1, YHR214W, YHR213W-B, YHR213W-A, YAR066W,
YAR064W, TAL1, PCK1, PRM7, BSC1, GPM2, MNN4, YJL225C, YIL177C, YLL066W-B, YBL113C, YER188C-A, SUN4, PIL1, YAT1, PTK1, POC4, KES1, ISF1, GDH1
